Organism: Xenopus tropicalis
Source: Gene Ontology annotations
Aspect: biological process
Evidence codes: ISS sequence or structural similarity

Genes annotated directly (1):
- crx (cone-rod homeobox): acts upstream of or within, ISS

GO term: eye photoreceptor cell fate commitment
The process in which the developmental fate of a cell becomes restricted such that it will develop into an eye photoreceptor cell. A photoreceptor cell is a cell that responds to incident electromagnetic radiation. Different classes of photoreceptor have different spectral sensitivities and express different photosensitive pigments.
Identifier: GO:0042706
Parent terms: is a photoreceptor cell fate commitment; part of eye photoreceptor cell differentiation
